Cilia: IFT: BBSome
Caenorhabditis elegans, WormCat

Genes (10):
- arl-6 (ADP-ribosylation factor-like protein 6)
- bbs-9 (Protein pthb1 homolog)
- bbs-2 (BBSome complex member bbs-2)
- K07C11.10 (BBSome-interacting protein 1)
- dct-14 (DAF-16/FOXO Controlled, germline Tumor affecting)
- bbs-8 (Tetratricopeptide repeat protein 8)
- osm-12 (BBSome complex member bbs-7)
- bbs-1 (BBSome complex member BBS1)
- bbs-4 (BBSome complex member bbs-4)
- bbs-5 (BBSome complex member bbs-5)
